racepinefrine
Homo sapiens, Probes & Drugs

Targets (27):
- ADRB1 (adrenoceptor beta 1): agonist; biochemical pActivity 6.0
- ADRA2A (adrenoceptor alpha 2A): biochemical pActivity 5.83
- ADRA1A (adrenoceptor alpha 1A): biochemical pActivity 5.5
- APEX1 (apurinic/apyrimidinic endodeoxyribonuclease 1): biochemical pActivity 5.3
- NPSR1 (neuropeptide S receptor 1): biochemical pActivity 5.5
- BLM (BLM RecQ like helicase): biochemical pActivity 4.5
- MAPT (microtubule associated protein tau): biochemical pActivity 4.82
- MEN1 (menin 1): biochemical pActivity 4.4
- DRD1 (dopamine receptor D1): biochemical pActivity 6.24
- TDP1 (tyrosyl-DNA phosphodiesterase 1): biochemical pActivity 5.38
- GRK2 (G protein-coupled receptor kinase 2): biochemical pActivity 6.21
- FFP: biochemical pActivity 4.6
- ADRB3 (adrenoceptor beta 3): agonist; biochemical pActivity 4.7
- KDM4E (lysine demethylase 4E): biochemical pActivity 4.78
- HTR7 (5-hydroxytryptamine receptor 7): biochemical pActivity 6.22
- ADRA1B (adrenoceptor alpha 1B): biochemical pActivity 5.33
- ADRA2B (adrenoceptor alpha 2B): partial agonist; biochemical pActivity 5.7
- ADRB2 (adrenoceptor beta 2): biochemical pActivity 5.58
- FBXO3 (F-box protein 3): biochemical pActivity 4.85
- SLC6A2 (solute carrier family 6 member 2): biochemical pActivity 5.43
- ADRA2C (adrenoceptor alpha 2C): agonist; biochemical pActivity 6.0
- SLC22A1 (solute carrier family 22 member 1): biochemical pActivity 5.1
- PMP22 (peripheral myelin protein 22): biochemical pActivity 4.02
- DRD2 (dopamine receptor D2): biochemical pActivity 5.98
- TGR: biochemical pActivity 4.35
- RORC (RAR related orphan receptor C): biochemical pActivity 6.25
- KMT2A (lysine methyltransferase 2A): biochemical pActivity 4.4
